Disease: Craniodiaphyseal dysplasia
Species: Homo sapiens
Database: DisGeNET, all sources
UMLS: C0410539
Class: Disease or Syndrome

Score 0.3 or more (1):
SOST

Score 0.1 to 0.3 (1):
- CDKL5 (cyclin dependent kinase like 5)

Score below 0.1, mostly text-mined (5):
CDA GRIA2 CXCL8 NPPA CLIP1
